# ribosome assembly

Organism: Canis lupus familiaris
Source: Gene Ontology annotations
Aspect: biological process
Evidence codes: IEA electronic annotation

The aggregation, arrangement and bonding together of the mature ribosome and of its subunits.

Genes annotated directly: involved in, IEA (7):
DHX29, DHX37, EIF1AX, EIF2A, EIF5, EIF5B, NIP7

Further genes annotated to more specific terms (63):
- A0A8I3N3Q2
- A0A8I3NGL6
- A0A8I3NKT5
- A0A8I3NXS2
- A0A8I3P308
- A0A8I3PI52
- A0A8I3PIG4
- A0A8I3PP26
- A0A8I3PQX4
- A0A8I3QX28
- ABT1 (activator of basal transcription 1)
- BOP1 (BOP1 ribosomal biogenesis factor)
- BRIX1 (biogenesis of ribosomes BRX1)
- C1QBP (complement C1q binding protein)
- DDX28 (DEAD-box helicase 28)
- DHX30 (DExH-box helicase 30)
- EFL1 (elongation factor like GTPase 1)
- EIF6 (eukaryotic translation initiation factor 6)
- ERAL1 (Era like 12S mitochondrial rRNA chaperone 1)
- FASTKD2 (FAST kinase domains 2)
- GTPBP10 (GTP binding protein 10)
- GTPBP6 (GTP binding protein 6)
- LOC100856299 (60S ribosomal protein L6-like)
- LOC100856351 (40S ribosomal protein S19-like)
- LOC106559170 (40S ribosomal protein SA-like)
- LOC119864225 (ribosome maturation protein SBDS-like)
- LOC608750 (60S ribosomal protein L5-like)
- MALSU1 (mitochondrial assembly of ribosomal large subunit 1)
- MCAT (malonyl-CoA-acyl carrier protein transacylase)
- MDN1 (midasin AAA ATPase 1)
- METTL17 (methyltransferase like 17)
- MPV17L (MPV17 mitochondrial inner membrane protein like)
- MPV17L2 (MPV17 mitochondrial inner membrane protein like 2)
- MRM2 (mitochondrial rRNA methyltransferase 2)
- MRM3 (mitochondrial rRNA methyltransferase 3)
- MRTO4 (MRT4 homolog, ribosome maturation factor)
- MTERF3 (mitochondrial transcription termination factor 3)
- MTG1 (mitochondrial ribosome associated GTPase 1)
- MTG2 (mitochondrial ribosome associated GTPase 2)
- NGRN (neugrin, neurite outgrowth associated)
- NLE1 (notchless homolog 1)
- NOA1 (nitric oxide associated 1)
- NOP2 (NOP2 nucleolar protein)
- NOP53 (NOP53 ribosome biogenesis factor)
- NSUN2 (NOP2/Sun RNA methyltransferase 2)
- PPAN (peter pan homolog)
- PRKDC (protein kinase, DNA-activated, catalytic subunit)
- PWP2 (PWP2 small subunit processome component)
- RBFA (ribosome binding factor A)
- RPF2 (ribosome production factor 2 homolog)
- RPLP0 (ribosomal protein lateral stalk subunit P0)
- RPS14 (ribosomal protein S14)
- RPS15 (ribosomal protein S15)
- RPS19 (ribosomal protein S19)
- RPS28 (ribosomal protein S28)
- RPSA (ribosomal protein SA)
- RRP7 (ribosomal RNA processing 7 homolog)
- RRS1 (ribosome biogenesis regulator 1 homolog)
- SBDS (SBDS ribosome maturation factor)
- TFB1M (transcription factor B1, mitochondrial)
- TRAF7 (TNF receptor associated factor 7)
- XRCC5 (X-ray repair cross complementing 5)
- ZNF574 (zinc finger protein 574)

Identifier: GO:0042255
Parent terms: is a membraneless organelle assembly; part of ribosome biogenesis
Child terms with annotated genes: ribosomal large subunit assembly (30); ribosomal small subunit assembly (23); cytosolic ribosome assembly (9); mitochondrial ribosome assembly (21)
